# altogether

Organism: Homo sapiens
Source: Harmonizome dataset GeneRIF Biological Term Annotations
Set type: biological term
Association: gene-biological term associations from literature-supported statements describing functions of genes
Measurement: association by literature curation

Genes (68):
- KLF5 (KLF transcription factor 5)
- IL18BP (interleukin 18 binding protein)
- IL20 (interleukin 20)
- PPIB (peptidylprolyl isomerase B)
- MIR216B (microRNA 216b)
- FSHR (follicle stimulating hormone receptor)
- TRIM56 (tripartite motif containing 56)
- SNX12 (sorting nexin 12)
- CXCL8 (C-X-C motif chemokine ligand 8)
- YY1 (YY1 transcription factor)
- F2R (coagulation factor II thrombin receptor)
- PTGS2 (prostaglandin-endoperoxide synthase 2)
- AKT1 (AKT serine/threonine kinase 1)
- CHUK (component of inhibitor of nuclear factor kappa B kinase complex)
- CASP10 (caspase 10)
- TGFBR2 (transforming growth factor beta receptor 2)
- ITGB1 (integrin subunit beta 1)
- CTCFL (CCCTC-binding factor like)
- NACA (nascent polypeptide associated complex subunit alpha)
- HK3 (hexokinase 3)
- MIR155 (microRNA 155)
- SNAI2 (snail family transcriptional repressor 2)
- HSF1 (heat shock transcription factor 1)
- CEBPA (CCAAT enhancer binding protein alpha)
- STAT1 (signal transducer and activator of transcription 1)
- MIR153-1 (microRNA 153-1)
- RHOA (ras homolog family member A)
- SGMS1 (sphingomyelin synthase 1)
- IRF7 (interferon regulatory factor 7)
- CD2 (CD2 molecule)
- APP (amyloid beta precursor protein)
- CLSPN (claspin)
- XIAP (X-linked inhibitor of apoptosis)
- GATA1 (GATA binding protein 1)
- BANF1 (barrier to autointegration nuclear assembly factor 1)
- CDH1 (cadherin 1)
- MELTF (melanotransferrin)
- ERBB2 (erb-b2 receptor tyrosine kinase 2)
- GSTP1 (glutathione S-transferase pi 1)
- TNFRSF11B (TNF receptor superfamily member 11b)
- KDM1A (lysine demethylase 1A)
- RNASE1 (ribonuclease A family member 1, pancreatic)
- FBXO25 (F-box protein 25)
- MUSK (muscle associated receptor tyrosine kinase)
- ERN2 (endoplasmic reticulum to nucleus signaling 2)
- IRF3 (interferon regulatory factor 3)
- FHIT (fragile histidine triad diadenosine triphosphatase)
- FAS (Fas cell surface death receptor)
- ITGA2 (integrin subunit alpha 2)
- CAMP (cathelicidin antimicrobial peptide)
- FASLG (Fas ligand)
- CRISPLD2 (cysteine rich secretory protein LCCL domain containing 2)
- GHR (growth hormone receptor)
- IL7R (interleukin 7 receptor)
- PTEN (phosphatase and tensin homolog)
- SLC3A2 (solute carrier family 3 member 2)
- RAB27A (RAB27A, member RAS oncogene family)
- HPSE (heparanase)
- RHOB (ras homolog family member B)
- BECN1 (beclin 1)
- PSEN1 (presenilin 1)
- MSH6 (mutS homolog 6)
- PLEKHA8 (pleckstrin homology domain containing A8)
- MAPK8IP1 (mitogen-activated protein kinase 8 interacting protein 1)
- ITGB3 (integrin subunit beta 3)
- CCL5 (C-C motif chemokine ligand 5)
- ERBB3 (erb-b2 receptor tyrosine kinase 3)
- MYO1A (myosin IA)
